# hsa-miR-125b-5p

Organism: Homo sapiens
Source: ENCORI (starBase), predicted sites supported by Argonaute CLIP-seq

Targets (1470):
ABCC5, ABHD2, ABHD3, ABHD4, ABHD6, ABL2, ABLIM1, ABLIM3, AC004223.3, AC004832.3, AC007192.1, AC011462.1, AC132217.2, ACADSB, ACER2, ACHE, ACLY, ACTG1, ACTMAP, ACTR2, ACVR1B, ADAM19, ADAM9, ADAMTS5, ADAR,
ADARB1, ADCY6, ADCY9, ADD1, ADD2, AEN, AFAP1, AFG2A, AGGF1, AGO2, AGPAT4, AGTRAP, AHNAK, AIFM1, AK2, AK4, AKAP11, AKAP13, AKAP6, AKIRIN1, AKT1S1, AL109827.1, AL358472.7, ALDH1A3, ALG12,
ALPK3, AMBRA1, AMDHD2, AMER2, AMMECR1L, ANAPC16, ANGEL1, ANK2, ANKLE2, ANKRD33B, ANKRD50, ANKRD52, ANKS1A, ANPEP, ANTXR1, ANXA7, AP000944.5, AP002748.5, AP002990.1, AP2B1, APAF1, APBB2, APC, APH1B, AR,
ARCN1, AREL1, ARF3, ARFGEF2, ARFGEF3, ARHGAP12, ARHGAP20, ARHGAP26, ARHGEF2, ARHGEF39, ARHGEF9, ARID3A, ARID3B, ARK2N, ARL10, ARL6IP4, ARMC6, ARPC5, ARPIN, ASAP1, ASB7, ASL, ASPH, ASPHD1, ATG16L1,
ATG4D, ATIC, ATL2, ATM, ATOSB, ATP10D, ATP13A3, ATP1A2, ATP5MC2, ATP5MC3, ATP6V0B, ATP6V0E2, ATP6V1B2, ATP6V1G1, ATPAF1, ATRAID, ATXN1, ATXN1L, B3GALT6, B3GLCT, B4GALT1, B4GALT2, B4GALT5, B4GALT6, B4GAT1,
BAALC, BACH1, BAG1, BAG4, BAK1, BAP1, BAZ2A, BBC3, BBS1, BCAT1, BCKDHA, BCL2L12, BCL2L13, BCL9L, BCLAF1, BET1, BHLHE40, BIN3, BLCAP, BLOC1S3, BLOC1S5-TXNDC5, BLTP2, BLTP3A, BLZF1, BMF,
BMPR2, BNIP2, BPNT2, BRCA1, BRD10, BRD4, BRI3BP, BRPF1, BRPF3, BRWD1, BSDC1, BSG, BTBD7, BTG2, BTN3A1, BTN3A2, BTRC, C11orf68, C18orf54, C1orf198, C5orf24, C6orf89, CACFD1, CACNA1E, CACNA2D1,
CACNB1, CACNB2, CALM1, CALM2, CAMK2D, CAMSAP3, CAMTA2, CANT1, CAPN1, CAPN15, CAPN7, CAPRIN1, CAPZA2, CARM1, CASTOR2, CBFB, CBLN2, CCDC124, CCDC134, CCDC47, CCDC71L, CCDC85C, CCND2, CCNF, CCNJL,
CCT2, CD34, CD44, CD59, CD74, CD81, CD82, CDC14B, CDC23, CDC37L1, CDC42, CDC42BPA, CDC42BPG, CDC42EP2, CDC42EP4, CDC42SE1, CDCA4, CDCA5, CDH11, CDH13, CDH5, CDIPT, CDK12, CDK17, CDK19,
CDK6, CDR2L, CDS2, CDV3, CELSR2, CEMIP2, CENPB, CENPF, CEP68, CEP97, CERS6, CFLAR, CGN, CHAC1, CHAMP1, CHCHD7, CHD7, CHD8, CHD9, CHORDC1, CHST3, CIAO1, CISH, CLDN12, CLDN7,
CLOCK, CLSTN1, CMTM6, CNNM1, CNOT2, CNOT6L, CNPY3, CNRIP1, CNTNAP1, COA7, COL12A1, COL1A2, COL4A1, COMMD4, COPS7B, COPZ1, COQ9, CORO1C, COX7A2L, CPD, CPEB3, CPLANE2, CPSF6, CRB2, CRCP,
CREB1, CREB3L2, CREBRF, CREBZF, CRTAP, CRY2, CSK, CSNK1E, CSNK2A1, CTAG2, CTDSP1, CTDSP2, CTTN, CUX1, CYB561, CYB561D1, CYB561D2, CYB5D1, CYB5R3, CYP20A1, CYP26B1, CYTH1, CYTH2, CYTH3, DAAM1,
DAG1, DAZAP1, DAZAP2, DBNL, DCP2, DCTN1, DCTN2, DCTN5, DCUN1D3, DDHD1, DDIAS, DDIT4, DDX11, DDX42, DDX5, DDX54, DENND4C, DENND6A, DESI2, DGAT1, DGCR2, DHX33, DICER1, DIPK1B, DIRAS1,
DIS3L, DKK3, DLG2, DNAJA4, DNAJB5, DNMT1, DPH2, DPM2, DPP8, DPP9, DPYSL2, DPYSL3, DRAM2, DST, DUS1L, DUSP28, DUSP3, DUSP6, DUSP7, DVL2, DVL3, DYNLT3, DYRK2, E2F2, E2F3,
E2F7, ECE1, ECHDC1, EDC3, EDC4, EDEM1, EEF1G, EEIG1, EFHD1, EFHD2, EFR3A, EHD1, EHD2, EIF1AD, EIF2S3, EIF4EBP1, EIF5, EIF5AL1, ELL, ELOVL1, ELOVL6, EML2, EMP1, ENDOD1, ENO2,
ENPP1, EP300, EPAS1, EPDR1, EPHA2, EPHA4, EPHA7, EPHB4, EPOR, EPS8, ERBB3, ERBIN, ERCC6, ERGIC1, ERLIN1, ERO1B, ERP29, ESRP1, ESRRA, ESYT1, ETS1, ETV3, EXOC2, EXOC7, EXOSC6,
EZH1, FAAP100, FADS2, FAIM2, FAM107A, FAM107B, FAM222B, FAM234B, FAM3C, FAM53B, FAM78A, FANCC, FANCE, FAT4, FBXL16, FBXO28, FBXO33, FBXO42, FBXO45, FBXW11, FEM1A, FGFR1, FGFR3, FJX1, FKBP5,
FLCN, FLNC, FLOT2, FLRT2, FMC1-LUC7L2, FMR1, FNBP1, FNDC3B, FOXD2, FOXF2, FOXJ2, FOXK1, FOXO3, FOXQ1, FOXRED2, FRAT2, FRMD5, FURIN, FUT4, FZD4, FZD5, G3BP1, GALNT16, GALNT2, GALNT7,
GAS1, GATAD2A, GCLM, GCOM1, GEMIN2, GEMIN8, GET4, GFAP, GGA1, GGA2, GGA3, GID4, GINS3, GJA1, GJC1, GK5, GLCE, GLS, GLYR1, GNA11, GNB1, GNB4, GNG2, GNPDA1, GOLGA1,
GOLGA8A, GOLGA8B, GOPC, GPBP1L1, GPC1, GPR107, GPR157, GPR160, GPRC5B, GRB10, GRB2, GRHL1, GRK2, GRSF1, GSC, GSE1, GSK3B, GTF3C3, GTPBP2, GUCD1, GUF1, GYG2, H1-0, H1-10, H2AC11,
H4C1, H4C13, H4C16, H4C3, H4C4, H4C5, H4C6, H4C8, HADHB, HAUS6, HAX1, HDAC1, HDDC3, HDGF, HDLBP, HECTD3, HEMK1, HIC2, HIF1AN, HIPK2, HIPK3, HK2, HMGA2, HMGB3, HMGCR,
HNRNPH2, HNRNPL, HNRNPU, HOMER1, HOMEZ, HOOK1, HOXA10, HOXD1, HPRT1, HS6ST1, HS6ST2, HSPB7, HSPG2, HTATIP2, HTATSF1, HYCC2, HYOU1, IBA57, ICAM1, IER2, IER3IP1, IER5, IFNLR1, IFRD2, IFT46,
IGF1R, IGF2, IGFBP5, IGHMBP2, IL1A, IL24, IL6R, IL6ST, IMPA2, INO80D, IP6K1, IP6K2, IPMK, IPO8, IQSEC1, IQSEC2, IRAK1, IREB2, IRF1, IRF4, IRF5, ISCU, ISLR, IST1, ITGA1,
ITGA2, ITGA3, ITGA8, ITGB3, JADE3, JARID2, JMJD1C, JOSD1, JRK, KATNAL1, KBTBD11, KBTBD2, KCNC2, KCNIP4, KCNK1, KCNS3, KCTD15, KDELR1, KDELR2, KDM2A, KDM5A, KHDRBS1, KHNYN, KIAA0319L, KIAA1191,
KIF1A, KIF1B, KIRREL1, KLC2, KLF16, KLHL21, KLHL24, KMT2A, KMT2C, KMT2D, KMT5A, KMT5C, KPNA4, KPNA6, KPNB1, KRR1, KRT80, LACC1, LAMA4, LANCL1, LAPTM4A, LARP1, LAS1L, LASP1, LCLAT1,
LCOR, LCORL, LDB1, LDLRAP1, LEMD2, LEPROT, LETM1, LFNG, LGALSL, LIF, LIFR, LIG4, LIMD2, LIMK1, LIN28B, LIN7C, LIPA, LMLN, LMNB2, LNPEP, LONRF2, LPCAT1, LPGAT1, LPP, LRP1,
LRPAP1, LRPPRC, LRRC14, LRRC58, LRRC8A, LRRC8B, LSM4, LTBP3, LUC7L2, LUZP1, LYRM2, LZTR1, M6PR, MAFG, MAML1, MAN1B1, MANBA, MAP1B, MAP2K7, MAP3K1, MAP3K11, MAP3K2, MAP3K3, MAP6, MAP7D1,
MAPK7, MAPKAPK2, MAPRE2, MARCHF7, MASP1, MAU2, MAVS, MAZ, MBD6, MCAM, MCFD2, MCL1, MECP2, MED14, MED15, MED22, MED29, MEF2D, MEGF9, MEN1, METAP2, METTL21A, MEX3A, MFHAS1, MFN1,
MGA, MGAT1, MGAT4A, MGAT5, MICALL1, MICU1, MID1, MIDEAS, MIMS2, MINK1, MITF, MKNK2, MLF2, MLX, MMP15, MMS22L, MNT, MOB3A, MOBP, MON1B, MPDU1, MPRIP, MPZL1, MRPL12, MRPL30,
MRPL9, MSI1, MSL1, MSN, MSRB3, MTAP, MTCL2, MTF1, MTFP1, MTMR3, MTMR9, MTR, MTSS2, MTUS1, MXD4, MXRA7, MYL6, MYLK, MYO18A, MYO1E, MYO9A, MYO9B, MYRF, MYZAP, NAA15,
NAA25, NAA40, NAB2, NADK, NAGA, NAP1L4, NAT9, NBEAL2, NBR1, NCAM2, NCAPD3, NCK2, NCKAP5L, NDFIP2, NDRG2, NDRG3, NDST1, NDUFA2, NDUFA5, NDUFB6, NDUFS3, NECAB3, NECTIN1, NECTIN2, NECTIN4,
NEMP1, NEO1, NET1, NFIB, NFS1, NHLRC3, NHSL3, NIBAN1, NIBAN2, NIN, NIP7, NIPA1, NKAPD1, NKIRAS2, NMT1, NOP16, NOTCH1, NR1D2, NR5A2, NR6A1, NRBF2, NRIP1, NSD2, NSG2, NT5C2,
NT5E, NTRK2, NTRK3, NUDC, NUDCD3, NUFIP2, NUP155, NUP210, NUP43, NUP50, NUP62, NWD2, NXF1, OAS3, OAZ2, OGA, OGFOD2, OGFR, OMA1, OPALIN, OPCML, OSBP, OSBPL5, OSBPL9, OSTM1,
OTUB1, OTUB2, OTUD4, OTUD7B, OTULIN, P2RX4, P2RY11, P4HTM, PABPC1, PABPC3, PAFAH1B1, PAK2, PAK4, PAN2, PANK2, PANX1, PAPOLA, PAQR4, PARD6B, PARM1, PARP14, PBLD, PBX1, PCBD2, PCDHGA1,
PCDHGA10, PCDHGA11, PCDHGA12, PCDHGA2, PCDHGA3, PCDHGA4, PCDHGA5, PCDHGA6, PCDHGA7, PCDHGA8, PCDHGA9, PCDHGB1, PCDHGB2, PCDHGB3, PCDHGB4, PCDHGB5, PCDHGB6, PCDHGB7, PCDHGC3, PCDHGC4, PCDHGC5, PCNT, PCSK7, PCTP, PDAP1,
PDE4A, PDE7A, PDHA1, PDIA3, PDK3, PDPK1, PDPR, PEAK1, PEAR1, PEDS1-UBE2V1, PELI2, PFAS, PGGHG, PGP, PGRMC2, PHACTR3, PHAF1, PHC2, PHF19, PHF8, PHLDB2, PHYHD1, PI4K2B, PIK3R2, PIM2,
PINX1, PIP4K2A, PIP4K2B, PISD, PKP4, PLAGL2, PLBD2, PLCB3, PLD6, PLEKHA1, PLEKHA3, PLEKHG5, PLEKHN1, PLPPR2, PLXNA1, PML, PMM2, PNKD, PODXL, POGLUT3, POLR1B, POLR1G, POLR2C, POLR2D, POM121,
POU2F1, POU2F2, POU3F2, PPCS, PPIE, PPIF, PPM1A, PPM1D, PPM1L, PPP1R12B, PPP1R37, PPP2CA, PPP2R1A, PPP2R5C, PPP4R3A, PPP5C, PPP6R2, PPP6R3, PPT1, PPTC7, PRDM1, PRELID2, PREX1, PRICKLE1, PRKAA2,
PRKAR2A, PRMT2, PRMT2IP, PRRC1, PRRG1, PRSS35, PRTG, PSAP, PSD3, PSMC4, PSMD13, PSMD7, PSME4, PTAR1, PTBP1, PTBP3, PTCH1, PTGES2, PTGFRN, PTPA, PTPN1, PTPN11, PTPN14, PTPN18, PTPN4,
PTPRB, PTPRF, PTPRG, PTPRJ, PUM2, PWWP3A, PXN, QKI, QPRT, R3HDM4, RAB11FIP5, RAB1B, RAB22A, RAB25, RAB35, RAB3D, RAB40C, RAB6B, RAB7A, RAB8B, RABL6, RACGAP1, RAD54L2, RAF1, RALGPS2,
RAP1A, RAP2A, RAP2B, RAPGEF5, RAPGEFL1, RARG, RASAL2, RASSF3, RBAK, RBM20, RBM38, RBM7, RC3H1, RC3H2, REL, RELL1, REST, RETREG2, RETREG3, RETSAT, REXO4, RFC5, RFFL, RFLNB, RGMB,
RGS3, RGS7BP, RHBDD2, RHBDL1, RHOA, RHOC, RHOT2, RIMOC1, RIMS3, RIPOR2, RIT1, RMND5A, RNF157, RNF169, RNF220, RNF44, RNMT, RORA, RPIA, RPL22, RPL23A, RPL28, RPL36A-HNRNPH2, RPRD1A, RPTOR,
RREB1, RSPRY1, RSRP1, RTCB, RTL10, RTN2, RTN4, RUFY3, RUSC2, RYK, S100A13, SAE1, SAMD10, SARM1, SART3, SATB2, SBK1, SBNO1, SCAF11, SCAMP1, SCARB1, SCARB2, SCD, SCLY, SCML1,
SCML2, SDC1, SEC16A, SEC22A, SEL1L, SELENOI, SELENON, SELENOS, SEMA4B, SEMA4C, SEMA4D, SEPTIN11, SEPTIN8, SERP1, SERTAD3, SESN2, SET, SETD6, SETD7, SFXN2, SFXN5, SGCB, SGPL1, SGPP1, SH3BP4,
SH3BP5L, SHC1, SHROOM4, SHTN1, SIAE, SIDT1, SIK1, SIK3, SIM1, SIPA1L3, SIRAL2, SIRT5, SIRT6, SIT1, SIX5, SLC16A6, SLC16A7, SLC17A5, SLC17A7, SLC19A1, SLC1A2, SLC1A5, SLC22A17, SLC23A2, SLC25A44,
SLC26A1, SLC26A6, SLC27A4, SLC29A3, SLC29A4, SLC2A10, SLC2A14, SLC2A4, SLC30A10, SLC30A3, SLC30A7, SLC35A4, SLC35B4, SLC35E1, SLC35G1, SLC36A1, SLC37A3, SLC38A1, SLC38A12, SLC38A9, SLC39A1, SLC39A9, SLC44A2, SLC45A3, SLC48A1,
SLC4A7, SLC5A3, SLC67A2, SLC68A1, SLC6A14, SLC6A15, SLC6A17, SLC6A6, SLC71A2, SLC75A1, SLC7A1, SLC7A2, SLC7A6, SLC9A1, SLCO1A2, SLFN5, SLMAP, SMAD2, SMAD6, SMARCD2, SMG1, SMG5, SMURF1, SNAP29, SNRPB,
SNRPD3, SNTB2, SNX1, SNX18, SNX25, SNX27, SNX33, SNX4, SNX5, SOD2, SORBS1, SORD, SORT1, SOX7, SP1, SP3, SPARC, SPATA33, SPIRE1, SPNS1, SPOPL, SPRTN, SPSB1, SPTBN1, SQSTM1,
SREBF2, SRF, SRPK1, SRRM2, SRSF3, SRSF6, SS18, SSR2, SSR3, SSX2IP, ST8SIA3, STARD13, STARD7, STAT3, STAT5B, STC1, STC2, STK25, STK35, STK38, STK4, STOX2, STRIP1, STRN, STX6,
SUFU, SUN1, SUN2, SUSD6, SUV39H1, SUZ12, SWSAP1, SYN2, SYNPO, SYPL1, SYVN1, SZRD1, TAB3, TADA2B, TAF1C, TAF5L, TAF8, TAGLN2, TAOK1, TAPT1, TARBP2, TARS2, TATDN2, TBC1D16, TBC1D20,
TBC1D24, TBC1D5, TCOF1, TDG, TECPR1, TENT5A, TENT5C, TET2, TET3, TFPI, TGFBR3, TGM2, TGOLN2, THBS1, THEM6, THEMIS2, THOC5, TICAM2, TICRR, TIMCC, TINAGL1, TIPARP, TJAP1, TLCD5, TLK2,
TM9SF4, TMBIM6, TMCC2, TMED1, TMED2, TMED7-TICAM2, TMED9, TMEM101, TMEM120A, TMEM123, TMEM135, TMEM14C, TMEM167A, TMEM168, TMEM170A, TMEM177, TMEM181, TMEM184A, TMEM237, TMEM248, TMEM250, TMEM259, TMEM43, TMEM50A, TMEM63A,
TMEM80, TMEM87B, TMF1, TMPPE, TMTC2, TNFAIP1, TNFAIP3, TNFRSF10B, TNFRSF12A, TNFRSF1B, TNPO2, TNRC6A, TNRC6B, TOMM70, TOR2A, TP53BP1, TP53I13, TP53INP1, TP53INP2, TPM4, TPPP, TPR, TRAF6, TRAK1, TRAM2,
TRAPPC14, TRIAP1, TRIB1, TRIM22, TRIM25, TRIM71, TRPS1, TSC22D3, TSEN54, TSPAN12, TSPAN14, TSPAN4, TSPYL2, TTBK2, TTC1, TTC14, TTL, TTPAL, TUB, TWF2, TWSG1, TXLNA, TXNDC5, TXNIP, TXNRD1,
TXNRD2, UBE2D3, UBE2F-SCLY, UBE2K, UBE2L3, UBE2Q2, UBE2R2, UBE2V1, UBE2W, UBE3C, UBIAD1, UBL4A, UBN1, UBQLN1, UBR7, UBTD1, UCK1, UGGT1, UGP2, ULBP1, UNC13A, UNC45B, UNKL, UPF1, USP12,
USP31, USP54, USP7, UTP25, UVRAG, VEGFA, VEZF1, VPS37B, VPS37C, VPS4A, VPS4B, VPS50, VTCN1, WAC, WAPL, WARS1, WASF2, WASHC4, WDFY2, WDR1, WDR18, WDR26, WDR41, WDTC1, WIZ,
XKR7, XPNPEP3, XPO1, XRCC3, YIPF6, YOD1, YTHDF1, YWHAB, YWHAG, ZBED10P, ZBED4, ZBTB34, ZBTB38, ZBTB4, ZBTB5, ZBTB7A, ZBTB7B, ZC3H12C, ZC3H4, ZC3H7B, ZCCHC8, ZDBF2, ZDHHC7, ZFHX3, ZFTRAF1,
ZFYVE1, ZKSCAN5, ZKSCAN8, ZMIZ2, ZMYM2, ZMYM3, ZNF12, ZNF24, ZNF248, ZNF254, ZNF264, ZNF281, ZNF304, ZNF324, ZNF343, ZNF362, ZNF37A, ZNF385A, ZNF395, ZNF460, ZNF507, ZNF512B, ZNF518A, ZNF543, ZNF592,
ZNF618, ZNF624, ZNF652, ZNF655, ZNF664, ZNF687, ZNF70, ZNF707, ZNF714, ZNF74, ZNF76, ZNF764, ZNF827, ZNRF2, ZNRF3, ZSCAN20, ZSCAN29, ZSWIM3, ZSWIM4, ZSWIM6
